# ZBTB2 (zinc finger and BTB domain containing 2)

Organism: Homo sapiens
Source: ChEA3 tissue library, retina
Content: genes co-expressed with the factor in samples of this tissue

Co-expressed genes (300):
DENR, OSBPL8, RALA, YTHDF2, YTHDF3, NSMAF, AMMECR1L, ETF1, TMEM39A, LARS1, ARHGEF2, UBQLN1, HSPH1, CD2AP, PPP2R2A, MLEC, LARP1, BEND3, UFM1, DR1, IARS1, TPM3, COG5, UBA6, RPF2,
CSNK1G3, SERP1, ATG12, PSMD11, SYNCRIP, UBE2D3, USP14, MB21D2, ABRAXAS2, KMT5A, RPAP3, SPCS3, SMC2, KIF5B, SNX16, PTP4A2, CHAC1, MOB1A, RAET1K, DOLPP1, TPST1, SEPTIN2, CCDC59, LTV1, PSME4,
IFRD1, TRIP12, SET, MED10, PLRG1, CUL2, TMED7-TICAM2, SESN2, NEDD1, NIPA2, NOM1, MEX3D, GBX2, CDV3, PICALM, G3BP1, SEL1L, CUL4A, ARMC1, EIF2S1, UBE3C, UTP25, GARS1, NUFIP1, CCDC50,
TMEM131, MSX1, EPRS1, PTBP3, AP1AR, ABCE1, CALU, TRPS1, ZDHHC3, ZNF367, GNPNAT1, MAP4K5, KCTD9, GTF2H1, ATF3, GTF2E2, LARP4B, CSNK2A1, LASP1, SSR3, TEAD1, PRPF40A, DDX21, EIF3A, RAD18,
PIK3C2A, AC079781.5, HECA, RAC1, DYRK3, NET1, UCHL3, AGPS, IFNA20P, CSTF3, SLC67A2, ALS2, CHUK, MAK16, PANX1, CDC42SE1, IGF2BP2, SEC61A1, CEBPG, PDSS2, RP11-564D11.3, ELOA, BICD2, RAB14, GGH,
TAF5, CERT1, DNAJC13, PLAC8L1, RNF149, SRXN1, BMS1, WASHC4, ASNS, PDCD6IP, TMED2, LEMD2, SEPTIN11, FAM91A1, PDS5A, IQGAP1, DAZAP1, XPO7, MAP3K2, SDAD1, CACUL1, CHRAC1, PTPN12, RGMB, VPS4B,
TFAM, NECTIN3, GPD2, CUL5, AIRIM, DCAF10, API5, SCYL2, METTL4, BCL10, AIDA, SPOPL, RB1, CHMP4C, OXSR1, FGF21, METAP1, PSAT1, MAPK14, CSNK1A1, CTNNA1, OTUD6B, GFPT1, HSPA14, NDUFAF2,
IL5, MOB1B, NFATC2, HBS1L, POLE3, MCMBP, MTHFD2, STAU1, TMBIM6, PABPC1, GCC1, STARD4, CCT2, RP9, MFHAS1, SNX30, HSPA9, VRK2, PLAA, ACAP2, ARCN1, CNOT9, MAPRE1, BROX, CWC27,
WDR53, FLNC, CCNK, WEE1, CLIC4, TMA16, OSBP, NAA30, EDEM1, TOR1B, CNEP1R1, KPNA4, RHEB, LRRFIP1P1, ETV3, LRRC59, ISCU, BARX1, ZSWIM6, HSP90B1, SPRING1, NUDCD1, ATL3, OTUD4, ARPC2,
TSLIG3A, CORO1C, MFN1, TYMS, PRKCI, EFL1, MLX, CCDC93, RIMOC1, GPAT4, PALLD, ATP1B3, HEATR1, ECT2, VAMP7, LL22NC03-80A10.6, SEC24A, STX6, PCK2, UBE2J1, DCLRE1B, WDR36, NRDC, RAI14, ETV5,
SMIM10L1, YKT6, DDIAS, SUPV3L1, EIF5, TTC27, LYAR, NUP88, GRPEL2, CDK9, SPTY2D1, USO1, SBNO1, UBP1, C1orf174, LMO4, NUS1, C7orf25, SMPD4, UTP20, ULBP2, ANKIB1, TRAF6, FBXW8, NRBF2,
MED1, SUMO1, ARFGEF3, RCOR1, PAK1IP1, IPO8, MIEF1, CATSPERH, TGFBRAP1, FERMT2, TIMCC, SMIM15, UHMK1, GSPT1, ATP23, NOL8, EDRF1, FOXJ2, RNASEH1, ZC3H15, LYSMD3, TCEA1P4, SLC7A1, RAD50, TNRC6A
